# Mesothelial Cells

Organism: Homo sapiens
Source: Enrichr library PanglaoDB Augmented 2021
Set type: marker genes of a cell type
Resource: https://panglaodb.se/

Genes (144):
- ACKR3 (atypical chemokine receptor 3)
- ADGRD1 (adhesion G protein-coupled receptor D1)
- ADGRF5 (adhesion G protein-coupled receptor F5)
- ADGRL4 (adhesion G protein-coupled receptor L4)
- AMOTL2 (angiomotin like 2)
- ANO1 (anoctamin 1)
- AOX1 (aldehyde oxidase 1)
- AR (androgen receptor)
- BCL3 (BCL3 transcription coactivator)
- BDKRB2 (bradykinin receptor B2)
- BGN (biglycan)
- C1QTNF1 (C1q and TNF related 1)
- C1QTNF5 (C1q and TNF related 5)
- C1R (complement C1r)
- C1S (complement C1s)
- C2 (complement C2)
- CALB2 (calbindin 2)
- CAV1 (caveolin 1)
- CAV2 (caveolin 2)
- CCDC80 (coiled-coil domain containing 80)
- CDH1 (cadherin 1)
- CDH11 (cadherin 11)
- CDON (cell adhesion associated, oncogene regulated)
- CFB (complement factor B)
- CLDN1 (claudin 1)
- COBLL1 (cordon-bleu WH2 repeat protein like 1)
- COL12A1 (collagen type XII alpha 1 chain)
- COL16A1 (collagen type XVI alpha 1 chain)
- COL1A1 (collagen type I alpha 1 chain)
- COL1A2 (collagen type I alpha 2 chain)
- COL3A1 (collagen type III alpha 1 chain)
- COL4A1 (collagen type IV alpha 1 chain)
- COL4A2 (collagen type IV alpha 2 chain)
- COL5A2 (collagen type V alpha 2 chain)
- CRLS1 (cardiolipin synthase 1)
- CRYAB (crystallin alpha B)
- CXCL12 (C-X-C motif chemokine ligand 12)
- DCN (decorin)
- DES (desmin)
- DOCK1 (dedicator of cytokinesis 1)
- DPP4 (dipeptidyl peptidase 4)
- DPT (dermatopontin)
- DSP (desmoplakin)
- DUSP5 (dual specificity phosphatase 5)
- EDNRA (endothelin receptor type A)
- EFEMP1 (EGF-like fibulin extracellular matrix protein 1)
- EGFR (epidermal growth factor receptor)
- EHD2 (EH domain containing 2)
- EPAS1 (endothelial PAS domain protein 1)
- F3 (coagulation factor III, tissue factor)
- FAM114A1 (family with sequence similarity 114 member A1)
- FBXO33 (F-box protein 33)
- FGF1 (fibroblast growth factor 1)
- FIBIN (fin bud initiation factor homolog)
- FKBP9 (FKBP prolyl isomerase 9)
- FLNC (filamin C)
- FMO2 (flavin containing dimethylaniline monoxygenase 2)
- FMOD (fibromodulin)
- FN1 (fibronectin 1)
- FRAS1 (Fraser extracellular matrix complex subunit 1)
- FSTL1 (follistatin like 1)
- FZD1 (frizzled class receptor 1)
- GBP2 (guanylate binding protein 2)
- GNG12 (G protein subunit gamma 12)
- GSTA3 (glutathione S-transferase alpha 3)
- GSTT1 (glutathione S-transferase theta 1)
- HAS2 (hyaluronan synthase 2)
- HSPB8 (heat shock protein family B (small) member 8)
- HSPG2 (heparan sulfate proteoglycan 2)
- HTRA1 (HtrA serine peptidase 1)
- IGFBP3 (insulin like growth factor binding protein 3)
- IGFBP5 (insulin like growth factor binding protein 5)
- IL17RE (interleukin 17 receptor E)
- ISLR (immunoglobulin superfamily containing leucine rich repeat)
- KCNAB1 (potassium voltage-gated channel subfamily A regulatory beta subunit 1)
- KIAA1217 (KIAA1217)
- KRT5 (keratin 5)
- KRT6A (keratin 6A)
- KRT7 (keratin 7)
- LAMA3 (laminin subunit alpha 3)
- LAMB2 (laminin subunit beta 2)
- LGALS7 (galectin 7)
- LOX (lysyl oxidase)
- LRIG3 (leucine rich repeats and immunoglobulin like domains 3)
- LRRN4 (leucine rich repeat neuronal 4)
- LUM (lumican)
- LURAP1L (leucine rich adaptor protein 1 like)
- MATN2 (matrilin 2)
- ME1 (malic enzyme 1)
- ME2 (malic enzyme 2)
- MEDAG (mesenteric estrogen dependent adipogenesis)
- MIR22HG (MIR22 host gene)
- MRGPRF (MAS related GPR family member F)
- MSLN (mesothelin)
- MUC16 (mucin 16, cell surface associated)
- MXRA5 (matrix remodeling associated 5)
- NNMT (nicotinamide N-methyltransferase)
- NPR1 (natriuretic peptide receptor 1)
- NTN4 (netrin 4)
- OSMR (oncostatin M receptor)
- OSR1 (odd-skipped related transcription factor 1)
- PALLD (palladin, cytoskeletal associated protein)
- PARD3B (par-3 family cell polarity regulator beta)
- PARVA (parvin alpha)
- PCSK6 (proprotein convertase subtilisin/kexin type 6)
- PKHD1L1 (PKHD1 like 1)
- PLA2R1 (phospholipase A2 receptor 1)
- PLPP3 (phospholipid phosphatase 3)
- PLSCR4 (phospholipid scramblase 4)
- POSTN (periostin)
- PPIC (peptidylprolyl isomerase C)
- PPP1R3C (protein phosphatase 1 regulatory subunit 3C)
- PRICKLE2 (prickle planar cell polarity protein 2)
- PTGS2 (prostaglandin-endoperoxide synthase 2)
- PTPN21 (protein tyrosine phosphatase non-receptor type 21)
- PXDC1 (PX domain containing 1)
- RARRES2 (retinoic acid receptor responder 2)
- RASL11A (RAS like family 11 member A)
- RHOD (ras homolog family member D)
- RND1 (Rho family GTPase 1)
- RND3 (Rho family GTPase 3)
- RSPO1 (R-spondin 1)
- S100A16 (S100 calcium binding protein A16)
- SCARA3 (scavenger receptor class A member 3)
- SDC4 (syndecan 4)
- SH3D19 (SH3 domain containing 19)
- SLCO2A1 (solute carrier organic anion transporter family member 2A1)
- SNAI2 (snail family transcriptional repressor 2)
- SOD3 (superoxide dismutase 3)
- SRPX2 (sushi repeat containing protein X-linked 2)
- ST3GAL1 (ST3 beta-galactoside alpha-2,3-sialyltransferase 1)
- SULF1 (sulfatase 1)
- SVEP1 (sushi, von Willebrand factor type A, EGF and pentraxin domain containing 1)
- THBD (thrombomodulin)
- TIMP3 (TIMP metallopeptidase inhibitor 3)
- TINAGL1 (tubulointerstitial nephritis antigen like 1)
- TJP1 (tight junction protein 1)
- TM4SF1 (transmembrane 4 L six family member 1)
- TNS2 (tensin 2)
- TWSG1 (twisted gastrulation BMP signaling modulator 1)
- UACA (uveal autoantigen with coiled-coil domains and ankyrin repeats)
- WT1 (WT1 transcription factor)
- WWTR1 (WW domain containing transcription regulator 1)
- YAP1 (Yes1 associated transcriptional regulator)
